ATP:ATP adenylyltransferase activity
Mus musculus, Gene Ontology annotations

Catalysis of the reaction: 2 ATP + H+ = diphosphate + P(1),P(4)-bis(5'-adenosyl)tetraphosphate.

Identifier: GO:0141192
Parent terms: is a adenylyltransferase activity
Aspect: molecular function
Evidence codes: IEA electronic annotation; ISO sequence orthology; ISS sequence or structural similarity

Genes annotated directly (1):
- Gars1 (glycyl-tRNA synthetase 1): enables, ISS; IEA; ISO
